Organism: Homo sapiens
Source: Harmonizome dataset Klijn et al., Nat. Biotechnol., 2015 Cell Line Gene Expression Profiles
Set type: cell line
Association: gene-cell line associations by differential expression of gene across cell lines
Measurement: gene expression by RNA-seq

High expression (1152):
LOC646626, BCL10, RPF1, BTBD8, SASS6, ZNF280C, RICTOR, AOC2, GTF2B, C1orf52, SLC38A2, SLC16A1-AS1, LOC652276, TRMT13, ERRFI1, OGA, STXBP3, ACAD11, DNTTIP2, CHORDC1, NUMBL, PKN2, ZCWPW1, CLDND1, SLC8A2,
NKX3-1, RBMXL1, ZPR1, SH3GLB1, TAF1A, ZFR, CTBS, GLMN, HGS, TEP1, SNORD57, C17orf100, DNAH14, PLEKHN1, SNORA51, ATXN2, SPRED3, CNTD1, DDX50, GNG5, USP36, NPHP3-ACAD11, NPC1, ZZZ3, COG1,
ATG2A, CILP2, GEM, MOV10, MEIOC, SNORD110, FCHSD1, CEP290, SLC4A7, GRIN3B, CEP164, SNORA67, POLR3G, KLHL35, FLJ37201, ZNHIT6, SNORD119, DUSP5, PHLDA1, EXTL2, MYH16, TIPARP-AS1, RNF32-DT, CAPRIN2, SLC71A1,
RILPL1, DFFA, ARL6, CEP83, RFNG, UBE2D1, GNAI3, PNKP, SLC9A7, SNORD16, CDKN2AIP, RPAP2, RNF32, SNORD21, MCL1, SPAG9, IMPA1, STAG3, BAZ1A, PIGK, POLG2, MIR4793, RTCA, GIT1, DYNC2H1,
SKAP2, MED17, GPN3, TTF2, ZNF644, PRXL2C, SLC16A8, MRPL52, ESF1, LOC100131564, STAMBPL1, SRP54, CHUK, NBPF14, AOC3, KLF6, KIF17, NOC3L, SNORA81, CCDC112, ODF2L, SNORD33, FAM184B, RLIG1, LOC100652999,
TMEM266, ACD, RTCA-AS1, AATF, LSM12, NAT9, SLC30A7, TMCO6, SNORD2, NFXL1, PHLDA2, NAGS, HLTF, RAB2B, LIG3, BZW1, HERC4, RMC1, CTTNBP2NL, STK39, ESAM, NKPD1, SNORD47, MT1E, SNORD76,
EFCAB13, TMED5, PITPNC1, MIR1248, FOSB, LOC399815, TNIP2, RB1CC1, PERM1, PRSS53, MCTP1, ZFR2, ARHGAP5-AS1, ATF7, TRIM45, QTGAL, HSPA8, CRLF3, MMS19, TRIM54, PLIN2, SSPOP, RIOX2, LIF, CAPZA1,
SELENOF, CHD2, MERTK, SNORA66, SNORD83A, IGF2BP2, KYAT3, INTS13, ICE1, VPS16, DPH5, PDCD11, TNKS2, CBL, SYCP2, BCAS2, TCOF1, ATXN7L2, HSPBAP1, PYGL, SIKE1, MRPS30, ZNF732, USP15, SNORD42A,
UTP6, AKAP12, PDIA5, PTPDC1, CDK17, PBX3, RPL9, VGF, RHOC, WDR47, ATP8B3, STX2, EGR1, RELL2, SSX2IP, SMC1B, UBE2S, POLR2A, CRYBG3, TANC2, TBR1, CBARP, C19orf38, OSBPL8, TLCD1,
TIPARP, SNORD32A, SIRT1, GLUD1, PPM1J, MRPL12, BCAR3, SRP54-AS1, SBNO1, USP2-AS1, DOCK6, EVI5, SNORD74, CCDC17, MIR5047, G2E3, SNORD4B, MMRN2, MORC2, RWDD4, PSMC3IP, MLF1, SNORD14D, STK17A, MAP1S,
ARHGAP5, SCFD1, DPP9, ARL13B, ACBD3, HMGA1, KLHDC8B, SNORD14C, WDR75, CBX8, SNORA48, STRIP1, NEURL1, TAOK1, SNORA63, LOC730081, SNORD75, COCH, DR1, SNORA68, SEC23A, LOC100506071, PRMT5-AS1, CELSR3, PNP,
PRDM4, PRMT5, SNORD14E, CASTOR3P, NEU3, PCED1A, MORC3, SYCE2, PPM1N, LOC100507283, JMJD1C, BRMS1L, C14orf119, PFDN2, FUBP1, SIRAL2, GGA3, SNORD44, CD55, UBE3C, ESYT2, MIGA1, CCDC59, AKAP8L, ALPK3,
NGEF, MRPS28, LYAR, ZFAND1, SYDE2, ACAT1, DDRGK1, FRYL, WDR45B, DDIT3, SPRY4, CLK3, PLK3, MTF2, FRA10AC1, DDIT4, WWC2, SNORD34, MIER2, MAGI3, PRR13, SNX6, RITA1, AGL, SNORD77,
MRPL36, LOC100129046, SNORA75, DPP9-AS1, OVGP1, MOSMO, RNPC3, BLZF1, KLHL17, ABCA17P, IL12RB2, BAIAP3, MED10, SNORA14B, DIAPH2, POLR3A, NEDD1, MLX, GCFC2, LRRC39, CFL2, DDX10, NSUN3, PAK1, MYO9A,
FOXK2, WDR12, NOPCHAP1, SEC23IP, RGS14, TMEM42, NAA25, FAM177A1, SERTAD2, SNORD104, ZFAND4, MRE11, KIF20B, C10orf55, SLC25A36, PRPF38B, ABHD10, MATN1-AS1, EIF4EBP3, ZBTB10, ZNF343, PLAUR, KCTD5, CEP152, SNORD103A,
CCDC62, TRIM33, FAM216A, GTF3C3, SNORD83B, DGKE, SNORD56, PAIP1, CACNB1, UBE2O, HS2ST1, ZNF326, PEX5, C1orf162, GPATCH8, ITGA2B, SNORA21, SNORA9, SNORD88C, SCAMP1, NBR1, MEI1, TBC1D15, NEURL2, SNORD80,
DHRS7, SLC35A3, CCNT1, CDCP1, NAB2, SCARNA16, WDR3, PFKM, KCTD2, CDR2L, LOC642846, PKN1, STK32C, LINC-PINT, NBPF11, NUP210L, GPS1, AURKAP1, BTBD1, TIGD1, IGHMBP2, CREBRF, GPAT2, TUBG2, SMARCC2,
SNORD100, CATSPERZ, ALX3, INTS4, C2orf81, HMGXB3, CNBP, METAP2, S100A13, SH2D5, SNORD78, TMEM106A, NUP155, CD274, MAN2C1, TOP1, IFIT2, FAM50A, ZC2HC1A, SNORD20, EXOC3-AS1, ADCY10P1, FXR2, H3-3B, TRPC1,
NF1, MYO19, WDR70, BBS7, PLAU, CWF19L2, MIB1, FLJ32255, SLC25A27, LOC145783, CGREF1, AP4B1, PJA2, SARS1, ZNF622, LDHC, RRP12, HOXA3, LOC727896, GPSM2, EFTUD2, LRRCC1, IQGAP1, SNORD10, SLC25A37,
EIF4A3, RECQL, SLC7A5P2, DDX55, USP45, CLCC1, SNORD18A, RO60, FABP5, SNORD50A, AMY2B, MTAP, PMS1, TRAPPC11, TEPSIN, PRX, KCTD14, NLE1, NDRG1, CEP131, SNORD89, PHKA1, PMAIP1, GCN1, MAPKAPK5-AS1,
AMPD2, ZNF579, RHEBL1, DDN, POLG, NT5C, CCR10, LAMTOR5, EIF4A1, SH2D2A, NIPA1, BBX, ZNF239, RSF1, POLRMT, SNORA71C, MRPL58, TRIM65, VCF1, SNAI1, ZCCHC4, EP400, INPP5F, CYFIP1, DRAM2,
ITPR3, STRIP2, SNORD35A, PLBD1, SNORD79, TRABD2A, CLDN12, SLC41A1, GYG1, CIAO2B, GTF2H2C_2, PSMA5, SNORD59A, PTPN11, RPAP3, EXOC7, KCNJ14, RPL5, NOLC1, SNORD18C, MTERF3, SNORA4, HIPK2, LPIN2, BOD1,
JMJD6, CFAP97, GEMIN2, CCNYL1, GTF2H2, YES1, CSNK1D, MIR4750, MIA3, DCAF13, UTP18, LRIG2, ATR, DGKD, ARRDC3, ANAPC11, NOL11, EIF2A, KAT2A, PDE2A, SNORD54, SLC16A1, LOC100128653, MAK16, ACHE,
PWWP2B, CD58, KDM3A, PARP2, SIRT6, RAI14, MT-TF, MIR9-3HG, ARIH1, AP4B1-AS1, PCGF1, EID3, TMEM121, CSNK2A1, SNORD15B, MYC, MALAT1, DNAH17, PPP1R12A, SAP30BP, TPD52, IKZF5, ZBED6, LOC100287042, DDX51,
CAMK1, CDC14A, KMT2A, PER1, KASH5, TMEM68, CEP57L1, SNORD15A, BDP1, RSRC2, BRIX1, EEF1AKMT2, WDR77, MAFG, HSPA6, HSP90AA1, SNORA56, SUPT3H, HSPA4L, KLF16, RABGGTA, GJC1, NOP14-AS1, FOS, DVL1,
NT5C3B, CAMTA2, MTRR, CLIC2, HEATR6, RILP, MON2, PSMC5, ANKRD36, FAHD2CP, BOP1, CPOX, TCP11L2, DDX20, ZDHHC23, BMS1, CSGALNACT2, EIF3A, INCA1, SNORA72, CSNK1E, CABYR, NUP107, GLRX3, RECQL5,
NDEL1, METRNL, DCAF4L1, AGO2, OSMR, MIR3064, SPATA1, GSTM3, HPS3, RP9P, TMCC3, CETN3, HSBP1L1, CCDC6, SNORD84, ASB7, PAIP2, SNORD22, DUSP1, LTA4H, NOM1, SNORD38B, CYB561D1, PTPRH, TWNK,
NR4A2, GCGR, SLC35F2, RBM33, TAF4B, AP2B1, APMAP, CAMLG, RPS27, HPCAL1, LINC00471, CD22, MNT, GPATCH2L, ANKRD27, TNFRSF18, CEP57, SENP3-EIF4A1, CTC1, NUDCD1, ANGPTL4, RALGAPA1, PLAC8L1, WDR36, TTC5,
RPE, KCND1, SNORA3B, SIRT7, LARP4, CEP95, AIDA, MIR1291, SPIRE1, DTD1, CEPT1, PDCD2L, SUPV3L1, LINC00910, GLIPR1L1, BATF3, LRRC8C, ANKLE1, LOC283887, PROCR, RNF215, WBP2, TFR2, CCNL1, ISG15,
STOML2, LOC646903, EIF4A2, SNORA8, MIR4315-2, ZDHHC17, CNTNAP1, DCUN1D5, CSNK1G3, RSAD1, CCT5, LOC284023, JMJD1C-AS1, MRPL38, ENDOD1, SNHG28, PIK3CA, LOC150776, SNORA5B, NMD3, FNBP1L, TRIP4, GNA13, PSMF1, DHX37,
LRRC8B, SLC5A3, DDX21, TCEA3, C15orf61, MT2A, ZNF143, RPL18A, LOC100505870, PPRC1, TP53BP2, PPP1R15A, PAQR5, GRIN1, SNORA53, C9orf72, PTPN23, ZFAND6, E2F5, APOC1, AIP, USP8, ECI2, OCEL1, MIF4GD,
SNORD26, RNF111, RBM28, LOC646719, MATN1, HDAC5, ST7L, HOMER2, VAMP4, TACR2, TMEM158, SLC49A3, BRD9, TMSB10, CCDC88A, USP35, P2RX4, DDX54, TRMT6, SLC25A19, ST6GALNAC6, ANKRD13B, GUSBP1, PANK4, NFRKB,
SNAPC5, ARL10, FOSL1, BLTP1, ARL6IP6, SNORD101, USP33, SNORD18B, CNTRL, TNNT1, LSMEM1, SNORD73A, AP1G2, TVP23C, RXYLT1, RNF169, BOLA1, ANXA2R, ZNF284, SNORD59B, JPT1, TBC1D20, TFAM, LUZP1, PIP4P1,
KIF16B, HOXA5, CA13, CRY1, NUP93, GRIN2C, UBALD2, ZNF451, CMSS1, AEBP2, SLC68A1, SNORD23, TNXB, ANKRA2, PNN, MCAM, MAPK6, SMURF1, NES, SLK, RSBN1, ALKBH2, LYSMD2, MAD2L2, SEPTIN10,
PROCA1, FKBP4, SNORD29, ATE1, RCN3, TMEM167B, SEC24A, GEMIN8P4, MARCHF6, STEAP1, CENPU, TINF2, ATAD1, KLHL11, TTLL12, SCNN1D, ISYNA1, UBR5, MTFR1, FAM149B1, BAZ2A, SLC25A39, IER2, MBIP, ADISSP,
RWDD3, RAP1GAP2, ENGASE, ZNF337, ANKRD24, DEDD2, ZNF141, DAP3, TMEM39A, SFR1, TESMIN, ASAH2B, EID1, RAB11FIP2, FAM53A, MAP3K6, VAT1, RNF19B, IGDCC4, VIRMA, ZNF706, SOX12, SRP68, DNAJC25, RPL38,
GADD45B, TBKBP1, PCGF6, LOC100507217, RIOK3, SCARNA12, LMBR1L, OTX1, SFXN3, NSUN5, TEX56P, TMEM25, NUMB, SNORD5, CEP72, SLC2A3, LINC01465, C5orf34, BTNL9, CCT7, PSMD9, AAMDC, ZFP36, SERTAD1, ZBTB39,
OBSCN, SCARF1, TRMT1, PPOX, KRR1, RAP1A, PCSK4, NEMP1, TENT4A, DMKN, SNORD37, RASA1, SLC25A24, CEP250, SNORD81, KTN1-AS1, DMTF1, NUFIP2, GSTO2, TTLL13, BTAF1, HPDL, GNPDA2, RGMB-AS1, DNTTIP1,
CIMIP2B, ZDBF2, GLRX, GAA, H3-5, DLL3, RNF125, SNORD65, EGR2, FMNL3, METTL5, CIDEB, LRP10, ACE, NCAPG2, RBCK1, FCHO2, REM2, CGNL1, MKNK2, DOC2A, DDX5, ELL2, LOC100049716, MALINC1,
KNTC1, OTUD5, SAMD8, RNF44, MINK1, RRP9, PELP1, CFAP251, DCHS1, AFMID, IFIT1, UCHL5, CPD, CFAP70, COPS2, CAD, HOMER1, GIGYF1, OCRL, ZDHHC11, CEP120, RIOK2, CIART, CASC3, FBL,
ZNF485, CFAP53, MSH4, EAPP, PROB1, NIT1, TMEM182, PGGHG, LOC728024, MIR4315-1, LRRC70, CIB1, MAT2A, EPN2, CSDE1, HSP90AA4P, TRIB3, UHRF2, DSG2, RPL7, LINC00957, CHD1, GOLT1B, SLC36A4, POLR2M,
KCTD13, GGN, KLHL12, ERLIN1, MPI, ARHGAP42, CATSPER1, LOC100128105, EGFL8, THAP2, TRIM59, GALK1, ACRBP, DNAJA4, FASN, RETSAT, NLN, GAS5, KTN1, ACBD4, ATM, EZH1, SNORD12C, CTU1, LLGL1,
POLL, WDR45, SYNGR3, MTND2P28, CTHRC1, FMNL2, EFL1, SRPRA, CASP4, ESYT1, SNORA3A, NUDT8, PLD6, RAPH1, ATP13A3, TAF1D, ELL, MOGS, RIMOC1, FBXO22, SDHA, YEATS2, CCN1, CAPN2, SDE2,
PUM3, CD68, LOC389247, PDE8A, PTPRA, CASS4, PRPF40A, FCHO1, NRAS, CLNS1A, HIPK1, SLC9A3-OT1, WDR97, GPATCH2, GPR3, EIF3D, CDK7, COPRS, ZDHHC8, MAP2K1, LINS1, TUBG1, ASPNAT, MIR3610, DEPP1,
LOC100506548, SNORA44, TMEM216, PHKG1, MT1X, MIR877, MYH7B, LDLR, SNORA33, CCDC15, UTP25, ATG16L2, KCNQ1OT1, DUSP2, PRKRA, FOXRED2, XRN2, SNORD103B, ZNF205, LTB4R2, EPOR, PHF8, ZNF529, MRNIP, NBPF15,
AMZ2, ZC3H15, CSRNP2, MLH3, SNORD12B, NDST2, SNORD27, AGAP6, DMXL2, SLC20A1, CREB5, FN3K, MYO7A, CLPX, LIN37, TMEM185B, AKAP13, CCDC127, HECTD2, SCARNA22, SLMAP, PI4K2A, INPP1, CTSC, USE1,
ACTR6, KIZ

Low expression (449):
SNX3, DCUN1D2, CCDC61, SEPTIN2, SLC9D1, RBM3, PPP1R7, LRRC58, WWP2, DTYMK, FARP2, PKNOX1, ATG4B, MTERF4, NSMAF, SSBP3, KBTBD4, SERHL, POLR3H, GTF2E2, COMMD9, LOC100507460, BID, GPR107, H3C4,
COG8, SETMAR, LOC646778, IGFLR1, ATP5PF, PDF, LRRC57, CYB5B, MAP3K8, PEF1, PHF2, EVI5L, SMAD7, GDAP1, AP1G1, CRBN, RTF1, PASK, XXYLT1, NCOA4, BORCS7, HS6ST1, NPM1, ZNF219, HHAT,
IFT25, COQ7, PSMC3, L3MBTL2, ZKSCAN4, E2F8, SNX17, ARL8B, B4GALT6, C12orf75, TRIM62, CCDC125, VGLL4, E2F2, ZNF792, RNF170, MAPK14, IGSF8, SMDT1, HDLBP, ZNF117, SNX10, CUL4A, TCF19, NRAV,
GALNT10, ELOVL6, TM9SF2, IFNAR1, BIVM, INE2, RBX1, CCND3, CARHSP1, CCNT2-AS1, LNX1, TRAPPC10, CMC2, AGPAT4, HCG18, ING5, H2BC7, PLEKHA2, GINS2, PAFAH2, ZBTB42, PIK3C2B, HARBI1, LHPP, GLIPR2,
CCDC85C, LIAT1, NCK2, TEF, SLC37A1, USP16, SRP14, UTP14C, LOC389831, CXXC5, TMEM80, NBEA, CREG1, ARFGAP2, C1orf226, POLR2B, EMC8, URM1, CSTPP1, FLJ37035, IFNAR2, SMIM3, BSCL2, LOC100507564, DDX19A,
SMAD6, TCF25, WWC3, MVB12B, CENPN, ACAA1, TAF6L, IL10RB-DT, MPV17, EDF1, LOC100506544, ITGA9, ZNF362, ADAT1, EML5, CYREN, PIGU, TMEM140, ACSL1, CA5B, ASF1B, GNAI1, TFEB, TGFBR1, ADA,
NGFR, TMEM191A, SNED1, PHGDH, SIM2, CCDC69, PNKD, GDE1, SLCO3A1, RHOBTB2, ZBED5-AS1, UTRN, GABARAPL2, AKR1B1, DCAF5, FAM174B, MAZ, NUDT16L1, ZNF823, LMO4, LIN54, CHADL, CDCA7L, ATP6V1A, RMDN3,
NFYC, GFOD1, SLC30A1, CIAO3, DANCR, TBC1D2, APOM, SUMF1, TMEM250, OSBPL5, MGAT5, DLEU2, DYNLL1, RPS6KA2, GLE1, NAA60, B2M, COX18, LAMP1, WWOX, CLIC4, ZNF778, C1orf21, SCD5, GXYLT2,
GON7, DTX4, TMED10, STAG1, DIDO1, ESCO2, CCDC34, HADH, GPR137, RALGPS1, DNAH11, LOC283038, SUMO3, HOXB3, CYP2U1, API5, NOS1AP, FAM169A, CTCF, PRKACB, ZNF76, MLYCD, HSD17B12, SRD5A3, HOXB7,
NCOA5, FRY, CYB5D2, SPECC1, GSTZ1, PTCH1, ASF1A, SKIL, RNF144B, GNRHR2, UST, BRCC3, SUCLA2, PDHX, CEP135, ZNF586, CD82, NDUFA7, DPYSL2, VPS18, UBE2V1, MTHFSD, PEDS1-UBE2V1, GALNS, SHF,
SLC31A1, LOC645513, HLA-L, ZNF200, NDUFS3, ZNF35, TRAPPC3, ST3GAL5, TMEM165, ST13, MICOS10, FBXO3, BABAM2, GPR161, MID1, C6orf62, MDH1B, ATP6V0D1, HSBP1, ZNF680, NEDD9, BFAR, VPS52, PTPMT1, SUSD6,
OPA3, DFFB, USP46-DT, GEN1, NSD1, BCOR, FNTB, SLC20A2, FHOD3, HMGN1, ATG7, EIF4EBP2, CLUHP3, ACSF3, COX4I1, C21orf58, LOC100507346, TMEM222, DUSP4, LANCL2, POLDIP3, F2R, NOSTRIN, CCNF, NR1H3,
ACADSB, SYNC, CD101, GCNT1, CHST11, ZDHHC7, RAD51, AKT1, KIF24, WDR82, LAMTOR3, MFAP1, SLC13A3, ATP6V1C2, CTDSP1, HINT2, ZCCHC14, FOXO1, ANKRD13C, FCMR, ATMIN, RASA3, FBXL19-AS1, PDLIM1, HNRNPD,
TFDP1, OSTC, TSPAN14, FAM107B, IRX5, AP5M1, ZNF107, CLEC16A, BACE2, BAD, AK8, FANCD2, TRIM26, PRR5L, HEXIM2, LTBP1, PELI2, PEX11B, LUC7L2, JDP2, SCP2, AMIGO3, PTPRJ, TALDO1, CLCN4,
NPDC1, ARMH4, IFT70A, ALG11, SERF2, GALNT12, FAM167A, TNS1, DCTN5, FUS, GATD3, COG7, HIVEP1, WDR91, TMEM51-AS1, ZNF32, STK38, PHF5A, RARB, CABLES2, OSCP1, TMEM87A, PAGR1, H2BC8, LCMT2,
IQCE, INPP5B, LOC653739, SHROOM3, SLC1A4, SEPTIN1, UBE2G2, STK25, KCNRG, RCC1L, GLUL, CPT2, KALRN, ID2-AS1, PSMD7, COL16A1, MTM1, CNOT6L, SAP30L, TATDN2, ACAT2, SLC2A8, GNG3, ZNF79, ETV7,
KLHL13, SEC61B, NDRG2, CCDC92, LOC654841, LYRM2, MIR1282, RAB20, SAP30L-AS1, WDR76, DNAJC17, PAK6, NT5C1B, MOCS3, MIR4709, SOX4, SIRPA, TMEM223, KCNH2, PLCB1, GJA9-MYCBP, SLC46A3, TNFRSF19, EP300, DNAJB7,
GLB1L, SIRT2, TP53TG5, FMC1, PTGFRN, THRAP3, UBR7, CPNE1, SLC30A6, ARLN, RIBC1, IFT70B, TBL1XR1, RABL6, COG4, NT5C1B-RDH14, NEO1, PEX26, SHROOM2, NPC2, RHOU, IP6K1, CERS4, LITAF

Gene set: NCI-H2135
disease: non-small cell lung cancer (Cell Line Ontology, CLO_0008057)
